Organism: Caenorhabditis elegans
Source: Gene Ontology annotations
Aspect: molecular function
Evidence codes: IBA biological aspect of ancestor; IEA electronic annotation

Genes annotated directly (1):
- Y53C12A.10: enables, IEA; IBA

GO term: tRNA-uridine aminocarboxypropyltransferase activity
Catalysis of the reaction: a uridine in tRNA + S-adenosyl-L-methionine = a 3-[(3S)-3-amino-3-carboxypropyl]uridine in tRNA + S-methyl-5'-thioadenosine + H+.
Identifier: GO:0016432
Parent terms: is a transferase activity, transferring alkyl or aryl (other than methyl) groups; is a catalytic activity, acting on a tRNA
